TG(15:0/22:5(7Z,10Z,13Z,16Z,19Z)/18:3(6Z,9Z,12Z))
Homo sapiens, Harmonizome dataset HMDB Metabolites of Enzymes

Link: http://www.hmdb.ca/metabolites/HMDB43758
Set type: metabolite
Association: protein-metabolite associations by manual literature curation
Measurement: association by literature curation

Genes (34):
APOA1, APOA4, APOA5, APOB, APOC3, APOE, CD36, CEL, CES1, CETP, CPT1A, CPT1B, CPT2, DGAT1, DGAT2, LIPA, LIPC, LIPE, LIPF, LIPG, LPL, MGLL, MOGAT1, MOGAT2, MOGAT3,
MTTP, P4HB, PLB1, PNLIP, PNLIPRP1, PNLIPRP2, PNPLA3, PNPLA4, SLC27A1
